microRNA set: positive regulation of cell activation (GO:0050867)
Species: Homo sapiens
Database: miEAA, GO Annotations indirect mature

microRNAs (88):
- hsa-miR-5196-5p
- hsa-miR-2115-5p
- hsa-miR-367-5p
- hsa-miR-4423-5p
- hsa-miR-6852-5p
- hsa-miR-3689d
- hsa-miR-335-5p
- hsa-miR-5197-5p
- hsa-miR-4772-3p
- hsa-miR-130b-3p
- hsa-miR-6501-5p
- hsa-miR-3666
- hsa-miR-1267
- hsa-miR-454-3p
- hsa-miR-301b-3p
- hsa-miR-7162-3p
- hsa-miR-4430
- hsa-miR-942-3p
- hsa-miR-6499-3p
- hsa-miR-377-5p
- hsa-miR-4646-5p
- hsa-miR-6890-3p
- hsa-miR-744-3p
- hsa-miR-130a-3p
- hsa-miR-25-5p
- hsa-miR-106a-3p
- hsa-miR-3977
- hsa-miR-1304-3p
- hsa-miR-1343-3p
- hsa-miR-649
- hsa-miR-455-3p
- hsa-miR-4433a-3p
- hsa-miR-92a-3p
- hsa-miR-6736-3p
- hsa-miR-630
- hsa-miR-6851-5p
- hsa-miR-3652
- hsa-miR-1233-3p
- hsa-miR-3135b
- hsa-miR-4768-3p
- hsa-miR-7847-3p
- hsa-miR-367-3p
- hsa-miR-204-3p
- hsa-miR-6516-5p
- hsa-miR-4740-3p
- hsa-miR-25-3p
- hsa-miR-6742-3p
- hsa-miR-544b
- hsa-miR-4537
- hsa-miR-6849-3p
- hsa-miR-3074-5p
- hsa-miR-4780
- hsa-miR-32-5p
- hsa-miR-892c-5p
- hsa-miR-7152-5p
- hsa-miR-10b-5p
- hsa-miR-6732-3p
- hsa-miR-122-5p
- hsa-miR-500a-3p
- hsa-miR-939-3p
- hsa-miR-586
- hsa-miR-658
- hsa-miR-3156-5p
- hsa-miR-7162-5p
- hsa-miR-4742-3p
- hsa-miR-4747-5p
- hsa-miR-4795-5p
- hsa-miR-1225-3p
- hsa-miR-363-3p
- hsa-miR-623
- hsa-miR-506-5p
- hsa-miR-4295
- hsa-miR-6787-3p
- hsa-miR-490-3p
- hsa-miR-504-3p
- hsa-miR-6780b-3p
- hsa-miR-31-5p
- hsa-miR-92b-3p
- hsa-miR-6783-3p
- hsa-miR-10a-5p
- hsa-miR-3664-5p
- hsa-miR-6809-5p
- hsa-miR-301a-3p
- hsa-miR-516b-3p
- hsa-miR-7851-3p
- hsa-miR-5186
- hsa-miR-516a-3p
- hsa-miR-6086
